Negative Regulation of Chromosome Organization (GO:2001251)
Homo sapiens, Enrichr library GO Biological Process 2026

Set type: genes annotated to a Gene Ontology biological process
Resource: http://www.geneontology.org/

Genes (10):
CTPS1 TERF2 ERCC1 ERCC4 TERF2IP ESPL1 WAPL SRC SETMAR EP300
